IL18
Homo sapiens, Harmonizome dataset Pathway Commons Protein-Protein Interactions

interleukin 18. The protein encoded by this gene is a proinflammatory cytokine that augments natural killer cell activity in spleen cells, and stimulates interferon gamma production in T-helper type I cells. Alternatively spliced transcript variants encoding different isoforms have been found for this gene.[provided by RefSeq, Aug 2011] (NCBI Entrez Gene Database, 3606)

Link: http://www.ncbi.nlm.nih.gov/gene/3606
Set type: interacting protein
Association: protein-protein associations from low-throughput or high-throughput protein-protein interaction data
Measurement: association by data aggregation

Genes (24):
CASK, CASP1, CASP3, CASP4, IL18BP, IL18R1, IL18RAP, IL36R, IRS1, IRS2, JAK3, MAPK8, MAPK9, NFKB1, NFKB2, PIK3CA, PIK3CB, RELA, SHC1, SLA2, SOS1, SOS2, STAT4, UBC
